Compound: PD139602
Species: Homo sapiens
Database: Probes & Drugs

Targets (4):
- F13A1 (coagulation factor XIII A chain): covalent; biochemical pActivity 6.48
- TGM1 (transglutaminase 1): biochemical pActivity 5.58
- TGM2 (transglutaminase 2): covalent; biochemical pActivity 6.35; cellular pActivity 6.35
- TGM3 (transglutaminase 3): covalent
